Disease: Senior-Loken syndrome 4
Species: Rattus norvegicus
Database: Alliance of Genome Resources disease annotations
Description: A Senior-Loken syndrome characterized by the association of the cystic renal disorder nephronophthisis with early-onset retinitis pigmentosa and that has material basis in homozygous mutation in the NPHP4 gene on chromosome 1p36.
Identifier: DOID:0061278
Synonyms: SLSN4
Parent terms: is a Senior-Loken syndrome; is a retinitis pigmentosa
Evidence codes: IEA electronic annotation

Associated genes (1):
- Nphp4 (nephrocystin 4): implicated via orthology, IEA based on NPHP4 (Hsa)
